# abnormal type I pneumocyte morphology

Organism: Mus musculus
Source: Mouse Genome Informatics, Mammalian Phenotype annotations of single-gene genotypes

any structural anomaly of the flattened, branched squamous cells that covers more than 98 percent of the alveolar surface, and have thin (50-100 nm) cytoplasmic extensions to form the air-blood barrier essential for normal gas exchange

Genes whose perturbation gives this phenotype (5):
- Cited2 (Cbp/p300-interacting transactivator, with Glu/Asp-rich carboxy-terminal domain, 2): Cited2<tm1Ycy>/Cited2<tm1Ycy> PMID:18358466
- Dhcr7 (7-dehydrocholesterol reductase): Dhcr7<tm1Gst>/Dhcr7<tm1Gst> PMID:15005800
- Pdpn (podoplanin): Pdpn<tm1Mcws>/Pdpn<tm1Mcws> PMID:12654292
- Cby1 (chibby family member 1, beta catenin antagonist): Cby1<tm1Ktkm>/Cby1<tm1Ktkm> PMID:21049041
- Trip11 (thyroid hormone receptor interactor 11): Trip11<Gt(AJ0490)Wtsi>/Trip11<Gt(AJ0490)Wtsi> PMID:19112494

Further genes annotated to more specific terms (8):
Abca3, Emb, Fstl1, Nr3c1, Pthlh, Snx5, Wfdc2, Wnt7b

Identifier: MP:0002274
Synonyms: abnormal AT1 morphology; abnormal ATI morphology; abnormal lung type 1 cells morphology; abnormal membranous pneumocytes morphology; abnormal Pulmonary alveolar type I cell morphology; abnormal small alveolar cells morphology
Parent terms: is a abnormal pulmonary alveolus epithelial cell morphology
Child terms with annotated genes: decreased type I pneumocyte number (8)
